Transcription factor: BNC1 (basonuclin zinc finger protein 1)
Species: Homo sapiens
Database: ChEA3 tissue library, breast
Content: genes co-expressed with the factor in samples of this tissue

Co-expressed genes (300):
SERPINB5, GPR87, COL4A6, GJB5, SLC6A15, LAMB3, KRT6A, COL17A1, RNASE7, SERPINB8, PERP, SLC16A1, RAET1G, DSC3, THSD1, PNLIPRP3, NDFIP2, SLC2A9, LAMC2, DSG3, FERMT1, AREG, TP63, C1orf74, ITGA6,
FAT2, CD109, LAMA3, ADGRF4, DUSP7, FLRT3, KRT5, EOGT, CLCA2, CDH3, LIMA1, CDH13, ZBED2, RTTN, SLC6A11, EFNB1, HSPA4L, ARHGEF4, IRF6, ANXA8, TNS4, NIPAL4, SOX15, HAS3, PPP1R14C,
ANXA8L1, MPZL2, HNRNPA1P33, SDC1, PLA2G4A, DSE, CTSV, KCTD11, NLRP3P1, ITGB4, KRT17, LPCAT2, HTR7, DCBLD1, CERS3, KLF5, GJB2, ATP10D, ELOVL4, SLC20A1, IL20RB, TENM2, HOXA1, F3, SLC35F3,
EXT2, CPA4, NIPAL1, RAB7B, MICAL2, CTSC, MMP10, IGFL3, NECTIN1, GALNT18, TGFA, C1orf116, MSMO1, IL1RAP, CCNA1, PLEK2, TLCD3A, CLCA4, LUZP1, ADTRP, SERPINB13, TNFRSF10D, TRIM29, ARSI, TLL1,
LRAT, CWH43, TSLP, TMEM117, PTGFRN, NSG1, EFNB2, MOB3B, HMGCR, ENTPD3, RAB38, ITGB6, CARD18, KDSR, CALML3, HEPHL1, KRT16, ENTPD7, MMP28, LGALS7, LPAR3, GM2A, SLC22A15, TMBIM1, SLC31A2,
DUOX1, SOWAHC, SLC2A1, PTPRZ1, KRT75, P3H2, TMEM154, CLSTN1, TNFRSF10A, NRG1, PRNP, CCDC8, PGLYRP3, SH2D5, KRT6C, ADGRA3, C22orf23, EXOC6B, MCC, CAMSAP2, SLC35D1, BMP1, COL7A1, PKP1, SLC30A1,
AVPI1, SLC39A10, ADAM21, SFN, MYO1E, AHNAK2, EPGN, BICD2, TM7SF3, SPINK6, GALNT2, SCPEP1, CNTN3, SACK1G, TMX3, UCN2, LIMK2, DGKA, ARRDC4, GALNT3, RNF145, SLC27A6, PTPN13, KRT6B, FSTL3,
B3GNT5, CYP26B1, FN1, PLCH2, CSTA, IRX4, IFNK, PHLDB2, ITGA3, ATP1B3, KRT14, UBA6, MICALL1, IVL, PARD6G, RNF217, TINAGL1, TNFAIP1, LIPK, CHST3, FMNL2, PITPNM3, GOPC, CDHR1, SNAI2,
PANX1, ITGA2, TMEM79, TPST1, DSP, KANK4, JAG1, HEPH, EDNRA, FBXO39, GLIPR1, FST, AMOTL1, PKP2, ROS1, MARVELD1, RGS20, FAT1, PTHLH, GJB3, AJUBA, TNFRSF10B, ENDOD1, DSG2, CYP39A1,
FASTKD1, S100A2, LAD1, TUBB6, TUBA4A, KRT16P2, PYGL, IFNE, FZD6, HTRA1, RASSF6, FRRS1, SIRPA, SLC20A2, DUOXA1, DKK3, ANXA3, PTGS2, HES2, TUSC3, DSC2, CAPNS2, ARSJ, RASSF10, FOLR3,
AMIGO2, ELL2, RTKN, SLC38A5, ATRN, COL4A5, SMOC1, GPR153, GNA15, IFFO2, STIM2, PAM, TBC1D2, C1QTNF12, EMB, VSNL1, GLS, BMP2, CAST, VPS4B, SLC22A3, MYL7, CYP27B1, ALS2CL, LRRC8A,
STARD4, PI4K2A, PPP4R1, ITGB1, RASSF9, FKBP9, RCBTB1, ATP2C1, FHOD3, CNTN1, BLCAP, SGMS2, NDEL1, PORCN, SLC49A4, MYO1B, NTF4, CLTB, CH507-42P11.8, TMTC1, LAMA1, SERPINE2, TGM1, TIGAR, DSG4
